ZSCAN9 (zinc finger and SCAN domain containing 9) (part 1 of 3)
Homo sapiens, GTRD 20.06

Method: at least one ChIP-seq meta-cluster of the factor in the promoter, -1000 to +100 bp from the transcription start site

Bound genes (7365):
CNPY4 NPDC1 CYB561D1 AC134772.1 ENSG00000187534 MIR1538 ANGPTL8 ZNF26 OSER1 DEPDC7 LUC7L3 MGC12916 ZNF329 ENSG00000261886 ZNF766 USF2 LINC00316 CRIPTO TNFRSF21 ZNF20 PSMC3IP MAML1 CLPTM1L LOC124904613 TMBIM6
C18orf54 MMEL1-AS1 HPCAL1 DENR ACSL3 LRSAM1 MARCHF7 POLR1G MIR1289-1 SLC17A6 HSD17B14 MTHFD1L ENSG00000228616 EPN2 ENSG00000244036 UBE2M AL157400.3 AP2B1 ENSG00000278013 PHF19 AL050320.1 RAB11FIP3 SNX1 UBE2O ENSG00000200084
SNX29 MALT1 ENSG00000236519 RPS6 MCM4 CARD8 SNHG12 ZNF503 GFM1 RNU7-70P TGIF2 LINC02363 RPLP0 KCNIP1-AS1 AC008750.5 XYLB LMCD1 MMACHC WAS HGD FAM107B WDR45 ALDH7A1 SPC24 NMB
WIZ RIBC1 KLF10 TMTC2 ENSG00000283208 KLHL17 CENPF MESD DPH5 ENSG00000273106 AC099681.2 HECTD1 KCTD2 GSTM4 GNG4 TPP2 SF1 NFE2L1-DT SFXN1 ENSG00000277108 PTGES2 AP1G2 ALKBH2 DHRS1 ENSG00000224063
CASD1 ATOSA NKAIN1 MIPEP NOC4L ZNF572 MINCR SARAF CTDSP1 PARG HNF1A-AS1 ARHGEF19 UBXN6 DNM1 PCED1A THUMPD2 ATG16L2 ENSG00000228624 TNS1 NDUFC2-KCTD14 TVP23C-CDRT4 TIMM22 AL355001.2 SIX5 ENSG00000272752
EBPL NDUFB2 TMEM116 VEGFA LINC00216 DDX55 RBM45 AC007601.2 ST3GAL5 NKAPP1 CYP4F11 MDH1B METTL3 MOSPD1 ALDH1L1-AS2 ATP8B3 ENSG00000279591 CST3 DDX41 TAGLN2 TMEM60 RPAP1 SLX4IP CUX1 ZSCAN9
XPO4 FIZ1 PACSIN3 QKI WTAP STX1B ZC3H7B MASTL AREL1 RNF220 BAZ1B ENSG00000225880 ZNF345 ENSG00000224579 CNIH4 GOLPH3L ROR1 C19orf53 UBA52 ZNF623 ENSG00000279212 DLC1 AC020891.2 MAPK8IP2 ACBD4
TMEM170A NOM1 ZC3H6 C11orf58 ARPP19 FBL C10orf88 IGF2BP2 NEK10 PTPRS EFNA1 ENSG00000214796 ENSG00000272921 KYAT3 SLC17A2 ENSG00000269038 RASSF7 AL035427.1 ENSG00000206417 AAAS RPS18 PHF5A POLR2D ECT2 RPL7L1
ZMIZ1-AS1 NSUN5 PLXNB1 H2AZ1 MIR4525 VGF MAPK8 POLG-DT CRYZL2P-SEC16B ENSG00000236617 NLRC4 VIP SHARPIN BX323046.1 CDCA7 RERG-AS1 KIAA1671 PARP2 CERS6 GTF3C6 FBXL19 MACROH2A1 THAP7 DNMT3A KATNAL2
ZNF524 AP003068.1 GNB1 JMJD7-PLA2G4B KDSR C11orf98 IRF2BPL EXOSC3 PYGL MAP2K3 PTPN14 ENSG00000145979 NBPF9 PRICKLE3 UBE3D SLMAP AC254633.1 MPHOSPH6 MRPL39 USP19 DECR1 CDV3 ENSG00000277986 GNPNAT1 JRK
ZSCAN16-AS1 ENSG00000230695 RN7SL832P UBR3 WDR81 TPGS1 SIRAL2 TGFBR2 TOB1-AS1 AC116036.2 BICDL1 TACC3 BTG3 RPS20P28 DDB2 SPACA6 CXXC5 ANAPC4 SLC2A6 TRMT5 ZSCAN32 SENP5 AC137590.2 YIPF6 PCIF1
RBMX ENSG00000272523 SYNDIG1L EMC1 NUP98 AC007655.1 TXLNA KCTD11 AL627171.1 ASXL1 RGMB-AS1 SPNS1 CEACAM1 MFAP3 SLC25A23 SLC49A3 CNOT7 DEPDC5 GPR37L1 SLC30A1 CHDH HDAC4-AS1 GPR158 TAF1D VPS26B
ENSG00000202360 ACSS3 ENSG00000158169 AC254629.1 AC027031.2 CLN6 CFAP97 CCT7 LSM7 NUTM2B-AS1 TERLR1 PRDM2 ACACA LTO1 GPR176-DT ARID5A ABHD18 SWI5 MBNL1 NIPSNAP2 JRKL SLC35E2B ENSG00000205716 AC110769.2 MRPL13
AC006504.7 H1-2 DUS1L ADAM11 VPS13B-DT RNF38 SLC38A12 ANKRD11 EPS15 BTK TGS1 ENSG00000257355 ACAT2 FLNC-AS1 POLR2L ABHD13 SNORD54 CLGN ITGA2 ZDHHC9 GTPBP2 RABGAP1L RPL39 CHEK1 ELF1
CCDC59 ABHD12 TRAF3IP2-AS1 PELI1 TLCD3B SMC1A ENSG00000259709 RNF114 TMPRSS6 TENT5A INPPL1 POLR1F NUP88 APOO SMG1 UBE2Q1 COQ8B ZNF787 TM4SF5 ZNF417 TMEM165 UGDH-AS1 ITGB5 GGA2 ENSG00000105889
ECSIT AC132872.1 GIT1 LIMD1 VPS33A TMEM45A SLC13A3 ACP3 DTD2 MBLAC2 GABARAPL2 ZNF232 AC068987.2 RIMOC1 BX284668.6 FAM222B STK40 ALG3 EIF5 IVD BRME1 ENSG00000260851 BNIP2 ENSG00000280671 SNHG8
TSC22D2 TPH2 AC009087.1 SIDT2 ENKUR PRIM2 STK17A IFI6 ENSG00000260678 GPR156 CSNK2A2 WDFY3-AS2 ARIH1 PSMD7 RNVU1-15 TRAPPC13 EOGT KRT8 TNKS2 NT5DC2 HARBI1 VRK3 DNPEP-AS1 ENSG00000281501 MIR4479
AP000347.2 SLC35C1 SELENBP1 CPS1 SLC43A1 ENSG00000266955 MIR4512 RBM12 ULK3 DDX18 FAM86HP TOMM40L TEDC1 DGAT2 RDH10-AS1 BRI3 IL6ST MYNN SUPT20H DHX33 GOLGA7B NIPSNAP3A ISOC2 PTGES2-DT AKIRIN1
STAG1-DT SPATA6L TRMT112 DOP1B KNOP1 MARCHF6 AC006483.2 PGRMC1 ATG12 ENSG00000271495 ZNF207 ITPKC SERTAD2 RNU6-323P LINC02366 ID1 CPLX3 IL6ST-DT CTNNBL1 ZNF638 GPR6 AC111149.2 DEDD2 UBQLN4 TRCR1
PRR5-ARHGAP8 ENSG00000256028 OSMR CGRRF1 LOC101927702 HECTD3 UGDH EIF3G CNN3 FCGRT ENSG00000247570 MOB3A COPE DUSP9 TRPC4AP AC087752.3 RASGRF1 TPST1 ZBTB42 ZSWIM6 AZGP1 ALOXE3 UBA6-DT CYP2U1 FALEC
KCNAB2 HSPA1B MIR549A LOC105274304 ZNF48 BAX CILK1 MRPL27 CNTNAP5 ZNF248 CADM2 WDR75 B4GALT6 LINC01635 ABRAXAS2 ATG16L1 MKNK1 ENSG00000279663 MXRA7 ZNF790 MRPS2 LTBP1 ZNF879 GCNT1 MBD2
PHRF1 SLC37A4 AC073283.2 CPNE3 ZNF664 GSE1 NAGK RPS4X MYBL1 MRPL44 MECR KDF1 AC105105.2 LOC105371062 RALGDS EZR DDIT4 EMC1-AS1 KDM7A-DT PDHX DPH5-DT IER5 ENSG00000235021 PTGES3L-AARSD1 PCSK5
RCL1 TK1 LINC02008 UGT2B7 RING1 EIF3K CDPF1 SYT14 SNORD27 RUFY1 STAT4-AS1 TDRD7 RPL5 PABIR2 WASHC2FP SLC33A2 PRKAB2 ZBED8 ITSN2 CDKN2C CSRNP2 SIVA1 ENSG00000245904 SNRPD2 HTRA2
SDCBP2 ENSG00000272721 RBM33-DT DPYSL2 SCAI ZFP36 ZNF394 DYNC2I1 GTF2IRD1P1 NEU1 TEX38 AC002470.1 RBAK COMMD6 WASH2P TMT1B SPHK1 TMEM138 TYW5 RNF113A YIPF2 PKMYT1 STARD6 RNF13 SF3A3
TAFA2 SCN1A NBPF25P ENSG00000259474 GAS2 HNRNPL DISC1 SNX25 GPN2 FAM76A XNDC1N ENSG00000266473 ALMS1P1 FUT5 LOC124904154 SHPK ENO1-AS1 ENSG00000215878 CACUL1 CNNM3 NUDT7 FRRS1 SDC1 PUS10 AC068724.1
TNPO2 ACO2 GPATCH11 SRP68 MAGOH-DT AC087623.2 LOC105369167 MUS81 PPAN-P2RY11 GPN3 RPL12 PJA2 SSB ARFGEF3 MAK16 FBXL17 A2M FMNL3 KRI1 INTS1 PLPP6 FAM3C AL691403.2 FZR1 SRSF9
NRIP3 CPED1 RPS5 REEP5 SNORD55 RPS15A TMEM41A AC104123.1 MINDY2-DT TEFM MORC3 PEX3 RDH14 N4BP1 MSL2 PRAG1 AL353708.3 GET1 AC074327.1 HSPBP1 LRRC28 TYRO3 ENSG00000270419 GORASP2 SELENON
ENSG00000264920 TTC8 TMC6 LOC101929270 RN7SL648P PSMD4 EHD4 ZNF326 DCUN1D4 RIOX1 ANXA9 CYP8B1 ELOA-AS1 ASNS ATP5MJ GINS2 GLIPR1L1 PPP1R35 ETFA FAIM AL160313.1 MIR548H2 COIL NORAD HNRNPUL2-BSCL2
MINDY1 HLA-E ENSG00000238123 HSD52 ORMDL2 TNFAIP2 PTCD3 ENSG00000218617 PSMA3 ENSG00000258620 OGDHL EPOR MORF4L1 ZFHX3 ACSF3 FAN1 LINC02331 AC015795.1 TMEM268 SLC35A3 OSGIN1 MED14 MIR4470 PLK4 HARS2
ICMT KCTD10 PIEZO2 NXPH1 VDAC1 ENSG00000280151 SNORC ALG10 AC145207.7 PRKCZ-DT AMBRA1 NSD3 APOLD1 PLPP3 NKAPD1 STAG3L5P MYO19 ENSG00000281311 CYP4F12 TYMS ARMC7 ZNF737 ENSG00000267422 PRDM11 ZBTB25
S100P CYP51A1 TBX6 TIGD5 USP24 TOMM22 R3HCC1L WARS2 C2orf68 RNU5B-1 KLC1 ZNRF1 DCAF11 HS1BP3 PPP6R1 AC008738.1 DCBLD2 ENSG00000280129 KANSL1L SPOPL TSPEAR-AS1 GPR146 TNFRSF10C NDUFB9 ZNG1E
DGKE ENSG00000251131 ENSG00000261514 ALDH6A1 ZNF606-AS1 MIR3928 IL34 RPS27L BPHL AC078802.1 CCDC148 INHBE MIR3185 FLYWCH1 CCDC159 PON2 RNASEH1 ZNF350 SNRPD3 SSBP1 TAPBP REEP4 RETREG2 ZFAND4 DDX11L5
EHBP1 RNPEPL1 TIMM29 POLR3F AC006449.6 NBAS ZNF396 ZMYND11 TPRG1L DUS2 RPP21 DNAJA2-DT CASP9 ZNF284 GCC2-AS1 HERC3 FBXO21 ENSG00000260498 OSBP LOC102723324 ICA1L GBF1 LMBR1L PHF7 SMURF1
SLC38A2 LINC02569 GAR1 NDUFA2 ENSG00000274922 AC087521.3 SPRED1 GALNT12 UNC80 NUBPL ZBTB35 BPTF SLU7 INTS15 THOC2 PLEC VIRMA CSTF1 MYBBP1A STARD3 RRP1B RNU1-38P MINPP1 AC063962.1 LOC100996437
LOC105376060 ADAM22 POLR3B VPS72 SLC8B1 RNU12 ITFG2-AS1 STK3 PPP2CB HIBCH GALM CDK12 QPCTL HDAC4 RNF24 LOC127814295 MRPL35 SOS1 MICALL2 AL451085.1 CEP126 SLC38A6 PARP10 LINC00869 NOC2L
SLC22A23 F2 RMDN2 CDC40 ACBD7 KIAA1217 GORASP1 MTF2 FXR2 LPP-AS2 ZNF700 AKIRIN2 CHCHD1 PIERCE1 CASP4 SLC66A2 ENSG00000261220 SCNN1A CEP76 EEIG1 ATXN1 NME1-NME2 NR6A1 AC015802.5 UBAC1
ZNF611 ELOVL2 LRAT NSUN6 TRIM13 RPS7 R3HCC1 ENSG00000279901 TRIM47 SPA17 RRP7BP LOC124902860 ALB EVL TRAF1 FAM13A SUGT1P4-STRA6LP SDC2 MORC2 ANAPC16 ALDOA PSTK PANX1 NUF2 TSHR
UBE2J2 ZFX ENSG00000228782 HNRNPH3 INTS6 SETD6 TUBG2 AL354892.1 LONRF1 AL356310.1 ENSG00000280194 NPM1 SNRNP27 GNAI3 ENSG00000229947 ZSCAN31 SEMA5B TOB2 ISG20L2 SLC40A1 ZBTB10 ENSG00000282804 VAMP4 CXCL17 ENSG00000260778
ARVCF BIRC6 TEX14 HEBP1 LHFPL4 CDK13 NOP58 AC106874.1 WSB1 LFNG TTC3 ENSG00000236643 ENSG00000225506 ZNF185 MAF1 NIN CYP27A1 DOP1A REL SNX5 GPKOW ZSCAN2 ENSG00000279879 AKAP7 TAF11
ENSG00000230641 ARMC9 CDK5RAP1 SRSF11 ARL4A ZNF600 SLC60A2 TJAP1 C11orf65 Telomerase-vert LINC-PINT SPATA20 RAB3C CAPRIN1 ADAM15 CHD4 RAB3GAP2 MSL3 LOC124904634 AC092675.2 ACSM2B CCDC88B NTMT1 METTL15 C1orf198
BORCS5 PAXIP1-DT ENSG00000267518 SH2D3C RASL11A SPIN4 VWA8 BTBD16 CTNS ZNF695 IKZF2 ARMH3 SMAD5 ZNF431 ASAH1 MGAT1 ZC3H12D C19orf12 FZD1 ATP6V1B1-AS1 MGME1 ATRN CFAP65 COA1 ASB1
MYBL2 ABCB10 DHDDS MPST CFAP65-AS1 IREB2 SPTBN4 MUC1 THOC6 ERCC1 GATD1-DT RSAD2 THAP11 DOK6 ENC1 RNU2-63P CEP295 MSL1 PA2G4 BOLA1 YME1L1 STX16 FASTKD2 MAPK6-DT LINC02722
RRM2B PDXDC1 MIR4727 GSX1 PPIA C1orf105 ARMC5 ORC1 RNPEP ARL5B MAZ GSPT1 IPPK SIX4 ACAA1 CFAP276 UGGT1 RC3H1 LOC100130612 AC116025.2 RPRM FGL1 GPX1 LACC1 ENSG00000247199
FAM234B LOC124904695 SOX6 MAP4 RN7SL3 FBXO15 VRK2 PIERCE2 PSD3 TSLIG3B DHX32 CASC3 RADIL ELK4 ENSG00000229862 TLK1 AC018521.2 LOC124905119 TNKS2-DT TOP3B SLC7A7 EDF1 ZNF341-AS1 ZNF77 STK24
RPL27 SNHG20 AC009126.1 ZNF833P ARL4D ENSG00000244619 ENSG00000213228 PKLR RIC8B ENSG00000234688 ORC3 PSMC6 RBM26-AS1 ENSG00000248740 AC245140.2 JTB FTH1 KCNH1 HEATR5A WDFY3 ZNF771 PPP2R3B SNX24 ADCY9 MRPS28
LINC01426 TMEM167B UBXN4 LSM14B RP2 TMEM144 SUPT5H AC126763.1 LPGAT1-AS1 PRMT2IP ERI2 TULP3 TM2D1 LOC124903031 ACSL6 BICRA-AS2 PDS5B GPCPD1 POU2F1 ZNF517 DNAAF5 AC010997.3 ENSG00000280530 THOC5 VWA8-AS1
RPS29 SUGP1 MEX3C DSTN ENSG00000282840 TSEN54 AC016738.1 MIER1 AL590787.1 BUD23 COTL1 AC020656.2 Z82214.1 TSLIG1 MROCKI NT5C LOC105371240 MIR17HG RBPMS-AS1 IQANK1 LINC01409 PGM1 TMEM167A MAML2 CCDC107
PIP4P2 LOC124900256 DNAAF8 ACOT13 SEMA4C GTF3A ENSG00000265342 UCP2 MANEA-DT SZRD1 CGGBP1 BMI1 TLCD4 POM121 PYROXD1 ARFGAP3 ENSG00000268889 PIM3 CD8A PITX1 ENSG00000254483 ANKRD13C-DT RBM6 C12orf57 MAGOH
TRIP11 C5orf24 RBM26 VPS8 SDHAF2 ENSG00000262801 SVIP VPS37D ENSG00000204183 FADD ZNF841 RGPD8 CPE ENSG00000269307 ELMO2 EEF1A1 ENSG00000259130 GRK6 AP3B2 SPPL2B AC104506.1 PUM2 TMEM179B ACKR2 NRSN2-AS1
GMNN APTX UBA2 ENSG00000100101 EIF2AK4 ACTG1P25 CTSD GPS2 CHD1L RRP7A YAF2 CTNND1 ENSG00000253603 IPO9 AC114271.1 CBLN2 CEP104 EMC3 BZW1 TLE3 RAVER2 CCDC9 ENSG00000223478 COX16 NHSL3
MITD1 SLC45A4 NOL10 POLH AL139807.1 GNL1 BANF1 PDS5A L3MBTL1 POR ENSG00000255533 DGAT1 HEMK1 USP21 CDIP1 R3HDM2 ENSG00000273015 APLP2 SEPTIN9 DBF4 RPL27A LBHD1 ATP1B3 ASF1B CAB39L
MCM9 PRICKLE1 H4C5 TXLNG C14orf119 AC069148.1 RGS12 CHTOP ZNF212 LOC124903567 ZNF589 PURA FYRD1 MED15 PPP1R15A TIGD1 AC096920.1 PRDX6 ENSG00000280734 ENSG00000213204 SERPINA10 LINC01511 SNORD12C AC079305.3 ENSG00000267858
TAF10 PRDX2 AC008572.1 RAB28 LOC124900476 AKR1B1 ENSG00000283299 ABTB2 PSME2P3 RNVU1-19 MARCHF4 EMG1 EIPR1 FAAP20 LHX3 USP9X TWF1 CHD8 ROMO1 RBM33 STMN1 MED4 CES2 KIAA0513 ENSG00000253582
ZNF397 ADGRA3 CRYM NOMO3 TMEM68 DHX15 AC012358.3 ZNF84 RPL9P14 LDB1 ARHGEF28 TSPAN9 CRYBG1 SCAMP5 EXOSC6 RBX1 KCNQ2 KCNS2 PCBP2 PNRC1 AC004895.1 CLIP1 AC128709.3 CEP192 PLEKHA8P1
ACADM SNORD49A PDE4C AC138932.2 ANKHD1 LINC01775 CTSB IFT74 NFYB ALKBH3-AS1 PLOD1 AL691482.3 TAPBPL NF2 FAM86FP RPL17-C18orf32 NEU4 DPY30 IL17RD CACTIN ATP8B1-AS1 CACYBP RECQL5 HAUS8 KDM5B
AC132217.1 AC005972.1 EXTL2 RPL21P42 GPSM3 IK FPGT-TNNI3K TUBB4B DDX1 AC111182.1 PPP1R26 FILIP1L ZNF555 AC114401.1 RRP1 MAD2L1BP HTD2 APP SNORA26 RARS1 LTAP1 RBSN ENSG00000234535 LRRC8A TMEM250
RMDN1 ENSG00000283321 TTC12-DT ZFX-AS1 MCU AC108134.2 POLRMT SDHA ELF3 ME2 PDPR2P MRPL11 MXD4 AC073896.4 RNA5SP221 THADA ERGIC1 CARTPT FRA10AC1 ARID4B SOX9-AS1 IQSEC1 PHLDA1 NSMCE2 HIF1AN
KIF1B AC007881.3 STK25 HNRNPDL AL161937.1 ENSG00000233098 CLN8-AS1 UBE4B SLC25A16 CALCOCO1 CDC37L1-DT WASF1 SLC5A3 ENSG00000244300 ASIC3 PIGG MTLN ANKRD23 ATM TCF3 ENSG00000260342 AC010735.2 UBE2D3 RBBP6 SDHAP3
ACACB PRMT5 AC068831.6 LOC100420879 CRYZL2P POLR1C USP30 NELFCD ZDHHC7 COMMD4 ERGIC3 ASXL2 GLUD1 ENSG00000272933 NIP7 STX17 CYB5D2 RPS2 EFHD1 AC118553.1 GRM1 JUN WASL DHX34 RPP14
GTF2B CAPZB AC010997.2 MIR300 ENSG00000261717 ANXA2 GRPEL1 VIRMA-DT UBE2D1 GCHFR CXCL12 DIP2A COMMD7 SRSF4 NME1 DNAJC27-AS1 WDR70 ENSG00000259641 FKRP GRB2 C1RL TMED2 ENSG00000230647 PLA2G4E-AS1 FBXO38
NCBP2AS2 ZKSCAN2 WDR36 HIRIP3 RANBP3-DT GDAP1 SAT2 WDR43 NUDT1 CPNE1 ENSG00000259228 MAU2 GOPC FRAT2 RBM34 AL513165.1 SGPL1 UIMC1 CDC25C PATZ1 FBF1 PHLPP1 TARS3 LRRIQ3 FAM151B
MIR4754 GPRC5B HHAT SLC12A9 SPATA17 FAM193A LOC124902769 LAMTOR3 EPCIP-AS1 SLC35E1 CEBPB CPT2 ENSG00000271918 ARHGDIA SLC28A1 RTEL1 MSMP ENSG00000266969 REPIN1 PPP1R7 ZNF354B UQCC4 LINC01843 ENSG00000260213 AC012511.1
ENSG00000272657 ENSG00000238279 PTPN12 PPP1R3C RRAS AC124067.4 PAK2 GCNT2 H3C12 CATSPERG ENSG00000246250 TOMM5 ANKRD13C AC022511.1 THUMPD1 GET3 MRPS9 HRH3 TOP2B ICMT-DT USP18 CEPT1 SEC1P LIG4 AP002761.4
FAABTP BTBD10 SOCS3 ENSG00000260404 KLF3 MCFD2 ENSG00000263934 ENSG00000261832 GNL3L SLC25A33 LY6G5C AKR7A2 TUFM SYT5 UBA6 CCDC192 DHX30 FSD1L ZDHHC12 GADD45GIP1 AC103952.1 AC087239.1 ZKSCAN3 TMEM120B ALG11
AC084871.1 MRPS31P5 AGTPBP1 ANKRD46 TMED8 MLST8 LRCH4 AC005828.4 AL392046.1 SNORA50C POLR2C AMFR MAP2K2 APPBP2 ENSG00000265257 ALYREF PRMT9 LINC03051 DNAI1 METTL16 CSGALNACT2-DT SNHG5 GBX2 VMP1 HJV
ZIM2-AS1 ZNF622 RFC1 RNPC3 DDX51 LGMN LINC00339 LRP6 PIP4P1 FRG1 LGALS1 WDR74 RGS3 AL049775.3 GPATCH2 H4C2 MX1 EFCAB14 ENSG00000253257 ARHGAP4 PDXDC2P-NPIPB14P APOC2 MIR5708 ZNF606 AGGF1
ENSG00000228695 ABCA17P CRYGS RPSAP54 CEP68 CITED2 ELAC2 RNVU1-26 ONECUT2 TMEM129 BRK1 GNPTG ACTMAP QRSL1 MYO15A PHB2 NONO MCTS2 NUTF2 AC005972.3 SLC66A1 SERPINA12 APOH TTI2 RXRB
ETNK1-DT RNF130 TOR1AIP2 OSBPL6 POLR3D SSTR5 VLDLR UVSSA PRSS27 TSPAN3 STX6 UBE2E1 POLR2J TRIM74 IMPA1 ITGB3BP LAMTOR2 MIR548AW MRPS34 PRRC2C CENPU SGK1 EIF5A2 CUL5 AMMECR1L
TAOK2 METAP1 RPL6 NAGPA GSN TOR4A TTC1 RMDN3 BAIAP2L1 HMGXB3 MSX1 TP53INP1 SMAD6 MRPS18A MTFMT ZNF296 ENSG00000203546 MRPS21 MIR6781 ENSG00000237753 MACO1 FMNL1 RAD54B SCARB1 CTIF
PDCD2L TMEM220 ENSG00000280022 CSTPP1 GRIK4 FAM86EP CROCCP2 RLIG1 ARK2N DOLK ENAH H2AZ2-DT NAA60 INTS14 ATXN7 ZFP14 B2M MIR3912 ENSG00000186301 ZBTB5 WDR35 DLL1 VTRNA1-2 KRAS FANK1
STX3 SACM1L ADA IPO7 LINC02614 NBEAL2 RBM39 TMEM170B NOP9 ARRB1 WTIP EML4-AS1 ATP6V0A1 MANEAL ZZEF1 CDC42SE1 KAZALD1-DT CNOT10 LINC02410 ZKSCAN7 TRPT1 TP53I13 HNF4G WWC1 PRLR
B3GNT8 MIR5787 IRF2 FOSL2 RNY4 PPP1R9A ATP5PD NEK1 XAB2 LOC100128770 GFI1B TMEM223 LIN52 MIR1302-3 AC090912.1 VIL1 MTHFR SYMPK IQCB1 PHKB TUBA1B JMJD7 RAB3IL1 TRNAU1AP OTUB1
DEDD COX6B1 PGK1 RELCH Z93930.3 SRRD ENSG00000279601 ICE1 ENSG00000283196 APOE ST3GAL1 PCM1 MICU2 HSD17B12 LINC00853 EXOC3L1 SNRPF HS3ST3B1 RPL23AP7 UAP1 PSORS1C1 SAR1B CRLS1 CA10 DMKN
JKAMP CYGB LOC101927609 SNRPF-DT SLC25A15 CASP7 ENSG00000253552 SMIM12 DYNLL2-DT TNFAIP3 AC009720.1 ENSG00000277072 ENSG00000228350 IQCH-AS1 AL590714.1 RCC1 ZNF514 CHMP4C PTPN4 LDLR AC093512.1 SNAI1 POLR3H AAMP CSTB
NRF1 CFAP36 AC008686.1 TP53RK SEPTIN10 ENSG00000237854 H2BC5 ITPR2 MKRN1 ZFAND1 FLJ33534 IRF2-DT AGL WDR1 ARV1 H2AC11 RNF126 KIF23 LMF1 LINC00345 PPP1R12B CALM1 ENSG00000277112 AL158152.2 FBXO46
NID1 UQCRQ LEPROT CAMKK2 C2orf69 ENSG00000259349 ZNF672 NT5E TYSND1 TM7SF3 ENSG00000276116 PPP4R2 KBTBD3 RN7SL736P ZNF620 USP54 CABP1 CAB39 KIAA1958 USP11 COPS5 SARDH PTP4A2 DAGLB ACVR1
RN7SL1 MTOR BAZ2A LOC105372295 TMCC1-DT ZCCHC2 SATB2 TBCA ALAD PCYT1A SMIM14-DT CCDC117 RPA2 ENSG00000271991 GGCX SHKBP1 PAN2 PTPRN ATP2A2 C8orf82 ENSG00000227398 TNRC6B ALDH1B1 SNRNP48 OXR1
EPHX2 FUNDC2 TFB2M CDK4 ENSG00000263293 UBE2D2 RNVU1-27 EXOSC10 SUPT4H1 NOC3L CUL7 ZHX1 ENSG00000272502 ENSG00000249572 SLC30A10 UBXN2B ZSCAN21 ZNF843 C4orf36 SHC2 AC009961.1 PUS1 ZFP36L1 NDUFAF5 TLE1-DT
ZNF480 NDUFB3 TFDP1 SCAF11 P2RY8 RNVU1-24 RND3 PIGB CHST3 ENSG00000275161 BZW1-AS1 CLNS1A ZBTB21 BCDIN3D-AS1 KIF16B PIK3CA ZNF649 GEMIN7 AC026401.1 ENSG00000124224 F10 CRAT SLC35B4 FAM171A2 PHF1
AC092431.1 CENPK TRAM1 TMEM65 APEH ENSG00000271714 GPR160 HILPDA-AS1 ENSG00000263307 FMNL2 ENSG00000248161 DHODH CCDC43 CCDC121 ANP32B FAM151B-DT RABGGTB KIAA1671-AS1 ENSG00000267140 XTBD1 TMEM30A-DT TDRP LSP1 PELP1-DT ANAPC2
FBXO31 ENSG00000260774 TEAD3 CLK2 VRK1 VNN3P OBSL1 ENSG00000278144 KBTBD4 ISCA2 BICDL2 NOMO2 SNRPA WDR25 RPL13P5 FLT3LG PPP4R3B-DT NDUFS7 ZC3HC1 ACSL5 SORBS3 FIP1L1 MAT2B UVRAG IL17RB
LOC101929609 ZMYM4 AC013546.1 TSEN15 MSI2 NEDD9 MRPL20-AS1 AC004156.1 SNAP25-AS1 SMARCA5 DTWD1 AGFG1 STK35 PLEKHB2 ENSG00000139323 SNORD104 RPL35AP17 FNDC3A KANSL1 DUSP1 MAN2B1 DOCK6 PSMD9 PTPRM AL355303.1
GSTM3 TCEA1 TGIF2-RAB5IF RAVER1 FBXO24 SEH1L AADACP1 SMC2 NRP1 PRKD3-DT ENSG00000276141 AP001880.2 PRDX5 PPT2 STN1 ENSG00000283189 TSPAN10 MAPK8IP1 SRSF3 EFTUD2 RHBDF2 ZNF362 LINC01273 WASL-DT TAB1
MET ATXN7L3 MCEE ARFGAP1 RNU5D-1 SNORA48 HNRNPUL1 OSBPL8 LRRC8D ATOX1 OXA1L ENSG00000230555 PPP1CB POGK WDR45B KIAA1191 ZNF432 SRRM3 ARHGEF17 AC103591.3 MIR4519 NHERF2 TNFRSF10A-DT LINC01399 ABCB9
GOLGA7B-DT PURPL ZNF621 EMD SLC16A3 FAM131B-AS2 PSRC1 ANO6 ZNF487 TMEM14C ZFYVE27 DDX11-AS1 INKA2-AS1 ASH1L ANKRD20A5P ENSG00000258446 RPL24 COX20 NOXA1 ENSG00000228801 CDC42BPA RPS12 RN7SKP175 NR2C2 MARK4
AL137856.1 ZNF654 MARCHF6-DT SLC51B BCCIP ENSG00000273674 HABP4 ARHGEF10L ENSG00000272916 SP140L ITPR3 B4GALT5 TVP23B NEK3 SEZ6L2 NCOR2 TMEM128 PCTP KDM2A RPL17 BTNL12P SCAPER BDH2 ADGRB3 HOXC9
ENSG00000235354 ZSCAN16 SOCS6 XBP1 ZC3H12A RHOBTB2 HAAO ENSG00000258311 TMEM150B EIF4A1 WDR26 AC243571.2 PABPC4 HSPA13 GPRC5D-AS1 WDR7 ENSG00000279799 ALG8 LINC01586 ENSG00000261094 TTC4 EEF1D RN7SL521P GUSB KCTD20
HSPB1 CDC37L1 ENSG00000283590 ZNF282 DRAM1 CENPV ZNF627 EXOC5 SURF1 PTK2 ENSG00000274086 SPRED2 AC010976.1 LOC100507250 MRPL22 SMAD3-AS1 HMGN3-AS1 LLGL1 DNAJC7 CCNYL1 MYC ATP6V1G1 AC113146.1 F2RL1 ZNF23
TBC1D16 TBC1D8 GLRX3 DNAJC3-DT AL157813.1 AC245052.1 XRCC3 RAB11FIP4 SH3GL1 LINC00957 OAZ1 TM7SF2 CDIN1 VPS37A ANXA5 RPS10-NUDT3 USHBP1 ASCC3 CNTRL PLAG1 REPS1 DNAJC16 CEBPG MFSD8 AURKAIP1
ENSG00000272438 CCDC102B ENSG00000237601 GANAB C6orf132 ZMAT1 RNASEH1-DT SRA1 SLC9A5 LOC101926907 USP34-DT MTIF2 H4C8 TMX2 FUT6 CIRBP KCNE3 PAWR ZKSCAN8 CMPK1 TAF8 ELAPOR1 FAM86KP RNVU1-6 PPARD
CCND3 DR1 NECTIN3 BAG5 CD247 STAT3 ARID1B NCR3LG1 CUEDC1 ENSG00000252192 UBE2L3 LEMD3 CNPPD1 SNRNP40 AC005786.2 DPF1 ATP10D AC080013.5 AC008763.1 SIRT3 B3GAT3 TMSB10 TADA3 WBP1 MICB
TLE6 CBX8 NES PSMD6 HCG27 TBC1D2 C1orf53 AKR1C3 ACOX2 LARGE1 MAPKAPK3 MCM7 ACSS2 ESYT3 ACIN1 H3C10 H2BC17 MAHAC SMURF2 POLR1A RPE SLC12A9-AS1 GOSR2 IFT81 KIAA0586
AP000769.2 AHR CCZ1 AFMID ENSG00000156273 JPT1 ZNF420 ENSG00000237301 ENSG00000272969 POLR2I AL137802.2 SAP30BP TGDS HK2 SERGEF PIAS2 RGCC ACSM1 TRADD SIRT1 DDX46 ENSG00000231170 PNPLA3 NEURL2 TVP23C
WIPI2 ZNF34 PPP4C CC2D1A AC005342.1 PRRT3-AS1 FNIP2 ATAD2 RPL8 ENSG00000243024 TAMM41 VTRNA1-1 FABP5P3 LRRC75B MDH2 ACTG1 LINC00607 PABPC1 SNORD3J ACAD11 TMEM177 ENSG00000277782 AC009093.4 CALCOCO2 ENSG00000230952
PTTG1 CLIC4 ZNF800 REEP6 CLDN16 LINGO1-AS1 SKP1 EVA1A LITATS1 BIN1 MIR4664 ZBTB41 HSBP1L1 DNTTIP2 BTRC SLC2A4 FMR1-AS1 AC123768.2 TMEM101 SRSF10 BST2 KDSR-DT ENSG00000163156 LINC03100 MDC1
LINC01124 DNLZ CCDC13 FYN HMGB1 PMS2 PICALM AC064836.3 SYT4 HUS1 KCTD13 TCF25 METTL25 KIAA1328 RNA5SP146 NSMCE1-DT STIP1 ITIH2 NGLY1 PLEKHJ1 LRCH3 SUSD6 SLC2A13 ZNF304 TRMT61B
CCDC40 COASY KANK1 TENT2 PITX1-AS1 PPFIBP2 RAB27A UBA5 ARF5 BAP1 RPL15 EIF4H NDE1 SLC35H1 NDUFAB1 ZNF202 FAM47E COMMD9 ENSG00000233492 CUL4A ENSG00000253549 HEMK2 DOHH PIGO SLC39A4
BEST1 ENO1 TXNDC17 ENSG00000275688 NSA2 TMED7-TICAM2 SH3KBP1 ENSG00000262099 MAPK11 LOC105369885 CBFB COX7A2L BMS1 SLC51A LOC124904686 MLF2 AMZ2P1 SMAD7 LINC01012 COPS7A PPIF SFT2D3 PLEKHM3 CD2BP2 PPIC
